# MP_ABSENT_CORPUS_CALLOSUM

Organism: Mus musculus
Source: MSigDB 2026.2.Mm, Mammalian Phenotype Ontology

absence of the commissural plate interconnecting the cortical hemispheres of the brain

Members (34):
Akt3, App, Arhgap35, Atr, Bhlhe22, Cables1, Casp9, Dcc, Dclk1, Draxin, Efnb1, Eml1, Emx1, Enah, Fezf2, Foxc1, Foxg1, Gli3, Hesx1, Itpr3, Kdm4b, Lrp2, Map1b, Marcksl1, Nfia,
Nfib, Nipbl, Ntn1, Prdm8, Rpgrip1l, Tubb2b, Tubb3, Vax1, Zfp423

Exact source: MP:0002196
